Organism: Homo sapiens
Source: GeneSigDB
Tissue: Colon
Study organism: Human
Platform: Custom cDNA Array
Source paper: PMID 15972966, Table1C1

Genes (59):
- ABCC3 (ATP binding cassette subfamily C member 3)
- ACAA1 (acetyl-CoA acyltransferase 1)
- ANGPTL4 (angiopoietin like 4)
- APOA1 (apolipoprotein A1)
- AQP7 (aquaporin 7)
- ATP10B (ATPase phospholipid transporting 10B (putative))
- BMF (Bcl2 modifying factor)
- CACNB4 (calcium voltage-gated channel auxiliary subunit beta 4)
- CHIA (chitinase acidic)
- CILP (cartilage intermediate layer protein)
- CTHRC1 (collagen triple helix repeat containing 1)
- DAAM2 (dishevelled associated activator of morphogenesis 2)
- DDIT3 (DNA damage inducible transcript 3)
- DGAT2 (diacylglycerol O-acyltransferase 2)
- DHCR24 (24-dehydrocholesterol reductase)
- ENO3 (enolase 3)
- EPB41L3 (erythrocyte membrane protein band 4.1 like 3)
- ESM1 (endothelial cell specific molecule 1)
- F13A1 (coagulation factor XIII A chain)
- FBN1 (fibrillin 1)
- FBN2 (fibrillin 2)
- FBP1 (fructose-bisphosphatase 1)
- FGD3 (FYVE, RhoGEF and PH domain containing 3)
- GADD45G (growth arrest and DNA damage inducible gamma)
- GCGR (glucagon receptor)
- GDF5 (growth differentiation factor 5)
- GSN (gelsolin)
- H1-2 (H1.2 linker histone, cluster member)
- IGFL2 (IGF like family member 2)
- MID1IP1 (MID1 interacting protein 1)
- MME (membrane metalloendopeptidase)
- MT1G (metallothionein 1G)
- MT1H (metallothionein 1H)
- MUC15 (mucin 15, cell surface associated)
- MYCL (MYCL proto-oncogene, bHLH transcription factor)
- NELL2 (neural EGFL like 2)
- NET1 (neuroepithelial cell transforming 1)
- NRG1 (neuregulin 1)
- PAPLN (papilin, proteoglycan like sulfated glycoprotein)
- PBX3 (PBX homeobox 3)
- PCP4 (Purkinje cell protein 4)
- PDE8B (phosphodiesterase 8B)
- PDGFRL (platelet derived growth factor receptor like)
- PGF (placental growth factor)
- PMP22 (peripheral myelin protein 22)
- PPARG (peroxisome proliferator activated receptor gamma)
- RAB15 (RAB15, member RAS oncogene family)
- SLC19A1 (solute carrier family 19 member 1)
- SLC1A1 (solute carrier family 1 member 1)
- SLC60A2 (solute carrier family 60 member 2)
- SLC7A11 (solute carrier family 7 member 11)
- SLC7A2 (solute carrier family 7 member 2)
- SORCS1 (sortilin related VPS10 domain containing receptor 1)
- TGFA (transforming growth factor alpha)
- TIMP3 (TIMP metallopeptidase inhibitor 3)
- TNFRSF11B (TNF receptor superfamily member 11b)
- TNFRSF21 (TNF receptor superfamily member 21)
- TRPV6 (transient receptor potential cation channel subfamily V member 6)
- XK (X-linked Kx blood group antigen, Kell and VPS13A binding protein)

Signature: Colon_Lacroix05_93genes
Supplementary table 1C: T-/T+- set Genes selected by ANOVA test  at p<0.01 performed for each of the 1859 filtered genes comparing FTC positive and negative for PAX8-PPAR? translocation.. The 106 differentially expressed corresponding to ?T-/T+ set? are reported in this table. The variation column represents the gene expression level in translocated tumors compared with non translocated tumors.
